# EPI-1751-1 (GAP43)

Organism: Homo sapiens
Source: Harmonizome dataset NURSA Protein Complexes
Set type: protein complex
Association: protein-protein complex associations by identification of protein in complex recovered using IP-MS
Measurement: protein complex by immuno-precipitation followed by mass spectrometry

Genes (24):
EPM2AIP1, UBQLN4, MGA, DSG1, EEF1A2, HSPA2, ACBD3, LMNA, HSPA5, ZNF510, OGA, UBQLN1, ITIH2, TUBB2A, TPP2, RILPL2, TUBA3E, DCD, TUBB, MAD1L1, TUBB6, TUBB4B, CALML5, HSPA6
